Set: ZNF498
Species: Homo sapiens
Database: Enrichr library BioPlex 2017
Set type: proteins that physically interact with the named protein or belong to its complex
Resource: http://bioplex.hms.harvard.edu/

Genes (19):
RPL30, RPL14, RPS2, RBM34, PPAN, ZNF169, ZBTB48, SART3, ZNF324B, RPS8, ZNF2, ZNF483, ZSCAN1, E4F1, CNBP, PGBD1, H2AX, H1-1, ZSCAN20
